# negative regulation of cell differentiation

Organism: Drosophila melanogaster
Source: Gene Ontology annotations
Aspect: biological process
Evidence codes: IEA electronic annotation; IMP mutant phenotype; TAS traceable author statement

Any process that stops, prevents, or reduces the frequency, rate or extent of cell differentiation.

Genes annotated directly (4):
- usp (ultraspiracle): involved in, TAS PMID:10920384
- trk (trunk): involved in, IEA
- Sox21a (Sox21a): involved in, IMP PMID:26690827
- sl (small wing): involved in, IMP PMID:22132213

Further genes annotated to more specific terms (92):
Abd-B Fas2 Mer Kdm5 wg Socs36E eya Lrrk aop mir-996 Ythdf mask heca mir-14 slmb hpo cher Bap60 Kr-h1 CadN kibra gcm tap sd HDAC3
lqf mir-1 gcm2 p53 sty bnl erm salm Rchy1 Ntan1 mir-279 mor N repo chn pnt Su(H) nito mir-124 l(2)gl brat alph zfh1 cdi tws
He Stat92E ago neur brm osa wts btl aos ttk Dlip3 Ser CSN5 ana heix Fmr1 ush MAGE numb HDAC1 pros lwr cact Ctr9 polo
mir-8 S6kII mts enok sdk chm esg Pten C1GalTA RasGAP1 srp goe ed bif bun eve Snr1

Identifier: GO:0045596
Synonyms: down regulation of cell differentiation; down-regulation of cell differentiation; downregulation of cell differentiation
Parent terms: is a regulation of cell differentiation; is a negative regulation of cellular process; is a negative regulation of developmental process
Regulates: negatively regulates cell differentiation
Child terms with annotated genes: maintenance of imaginal histoblast diploidy (1); negative regulation of cell fate commitment (20); negative regulation of cell development (45); negative regulation of hemocyte differentiation (19); negative regulation of neuron differentiation (14); negative regulation of pigment cell differentiation (1); negative regulation of muscle cell differentiation (2); negative regulation of hematopoietic progenitor cell differentiation (1); negative regulation of cardiocyte differentiation (5); negative regulation of stem cell differentiation (11)
